# PTK6 promotes HIF1A stabilization

Organism: Rattus norvegicus
Source: Reactome, Enrichment Map gene sets
Note: members projected from human orthologs

Genes (6):
- Lrrk2 (leucine-rich repeat kinase 2)
- Hif1a (hypoxia inducible factor 1 subunit alpha)
- Gpnmb (glycoprotein nmb)
- Ptk6 (protein tyrosine kinase 6)
- Hbegf (heparin-binding EGF-like growth factor)
- Egfr (epidermal growth factor receptor)

Identifier: 10186763
